Ateles sp.: curated Gene Ontology annotations
Source: UniProt-GOA
Evidence codes: ISS sequence or structural similarity

cytosol (cellular component, GO:0005829)
- CYCS (Cytochrome c): located in, ISS
